Phenotype: Elevated CSF D-2-hydroxyglutaric acid concentration
Species: Homo sapiens
Database: Human Phenotype Ontology gene annotations
Description: The concentration of D-2-hydroxyglutaric acid in the cerebrospinal fluid (CSF) is above the upper limit of normal.
Identifier: HP:6000246
Parent terms: is a Abnormal CSF carboxylic acid concentration

Genes with this phenotype in their diseases (3):
- SLC25A1 (solute carrier family 25 member 1): D,L-2-hydroxyglutaric aciduria (OMIM:615182)
- D2HGDH (D-2-hydroxyglutarate dehydrogenase): D-2-hydroxyglutaric aciduria (ORPHA:79315, very frequent); D-2-hydroxyglutaric aciduria 1 (OMIM:600721, 20/20)
- IDH2 (isocitrate dehydrogenase (NADP(+)) 2): D-2-hydroxyglutaric aciduria (ORPHA:79315, very frequent)
